# ndufa12

Organism: Homo sapiens
Source: Harmonizome dataset GeneRIF Biological Term Annotations
Set type: biological term
Association: gene-biological term associations from literature-supported statements describing functions of genes
Measurement: association by literature curation

NADH dehydrogenase (ubiquinone) 1 alpha subcomplex, 12. This gene encodes a protein which is part of mitochondrial complex 1, part of the oxidative phosphorylation system in mitochondria. Complex 1 transfers electrons to ubiquinone from NADH which establishes a proton gradient for the generation of ATP. Mutations in this gene are associated with Leigh syndrome due to mitochondrial complex 1 deficiency. Pseudogenes of this gene are located on chromosomes 5 and 13. Alternative splicing results in multiple transcript variants. [provided by RefSeq, Apr 2012] (NCBI Entrez Gene Database, 55967)

Genes (3):
- NDUFA12 (NADH:ubiquinone oxidoreductase subunit A12)
- NDUFA3 (NADH:ubiquinone oxidoreductase subunit A3)
- NDUFA5 (NADH:ubiquinone oxidoreductase subunit A5)
